Organism: Mus musculus (genes given as human orthologs)
Source: Harmonizome dataset WikiPathways Pathways
Set type: pathway

Genes (44):
- AHCYL1 (adenosylhomocysteinase like 1)
- BAAT (bile acid-CoA:amino acid N-acyltransferase)
- BHMT (betaine--homocysteine S-methyltransferase)
- BHMT2 (betaine--homocysteine S-methyltransferase 2)
- CDO1 (cysteine dioxygenase type 1)
- CEPT1 (choline/ethanolamine phosphotransferase 1)
- CHDH (choline dehydrogenase)
- CHKA (choline kinase alpha)
- CHKB (choline kinase beta)
- CHPT1 (choline phosphotransferase 1)
- CSAD (cysteine sulfinic acid decarboxylase)
- CTH (cystathionine gamma-lyase)
- DHFR (dihydrofolate reductase)
- DMGDH (dimethylglycine dehydrogenase)
- DNM1 (dynamin 1)
- DNMT3A (DNA methyltransferase 3 alpha)
- ETNK1 (ethanolamine kinase 1)
- ETNK2 (ethanolamine kinase 2)
- GAD1 (glutamate decarboxylase 1)
- GAD2 (glutamate decarboxylase 2)
- GCLC (glutamate-cysteine ligase catalytic subunit)
- GCLM (glutamate-cysteine ligase modifier subunit)
- GNMT (glycine N-methyltransferase)
- GPX5 (glutathione peroxidase 5)
- GPX6 (glutathione peroxidase 6)
- GPX7 (glutathione peroxidase 7)
- GSR (glutathione-disulfide reductase)
- GSS (glutathione synthetase)
- MAT1A (methionine adenosyltransferase 1A)
- MAT2A (methionine adenosyltransferase 2A)
- MTHFR (methylenetetrahydrofolate reductase)
- MTR (5-methyltetrahydrofolate-homocysteine methyltransferase)
- PCYT1A (phosphate cytidylyltransferase 1A, choline)
- PCYT1B (phosphate cytidylyltransferase 1B, choline)
- PCYT2 (phosphate cytidylyltransferase 2, ethanolamine)
- PEMT (phosphatidylethanolamine N-methyltransferase)
- PLD1 (phospholipase D1)
- SARDH (sarcosine dehydrogenase)
- SHMT1 (serine hydroxymethyltransferase 1)
- SHMT2 (serine hydroxymethyltransferase 2)
- SOD1 (superoxide dismutase 1)
- SOD2 (superoxide dismutase 2)
- SOD3 (superoxide dismutase 3)
- TYMS (thymidylate synthetase)

Gene list: One carbon metabolism and related pathways(Mus musculus)
Link: http://www.wikipathways.org/instance/WP1770_r78414
